Organism: Mus musculus
Source: TFLink, small- and large-scale evidence (part 3 of 5)

Targets, continued:
Hspa13, Hspa14, Hspa1a, Hspa1b, Hspa1l, Hspa2, Hspa4, Hspa4l, Hspa5, Hspa8, Hspa9, Hspb1, Hspb2, Hspb6, Hspb7, Hspb8, Hspb9, Hspbap1, Hspbp1, Hspd1, Hspe1, Hspg2, Hsph1, Htatip2, Htatsf1,
Htr2a, Htr4, Htr5b, Htra1, Htra2, Htra3, Htra4, Hunk, Hus1, Huwe1, Hvcn1, Hyal1, Hyal2, Hyal3, Hyal5, Hycc1, Hycc2, Hyi, Hykk, Hyls1, Hyou1, Hypk, Iah1, Iars1, Iars2,
Iba57, Ibsp, Ibtk, Ica1, Icam1, Icam2, Icam5, Ice1, Ice2, Icmt, Icosl, Id1, Id2, Id3, Id4, Ide, Idh1, Idh2, Idh3a, Idh3b, Idh3g, Idi1, Idnk, Ido1, Ido2,
Ids, Idua, Ier2, Ier3, Ier3ip1, Ier5, Ier5l, Iffo1, Iffo2, Ifi203, Ifi204, Ifi205, Ifi207, Ifi211, Ifi27, Ifi27l2a, Ifi27l2b, Ifi30, Ifi35, Ifi44, Ifi44l, Ifi47, Ifih1, Ifit1, Ifit1bl1,
Ifit1bl2, Ifit2, Ifit3, Ifit3b, Ifitm10, Ifitm2, Ifitm3, Ifitm5, Ifitm6, Ifitm7, Ifnar1, Ifnar2, Ifngr1, Ifngr2, Ifnk, Ifnlr1, Ifrd1, Ifrd2, Ift122, Ift140, Ift172, Ift20, Ift22, Ift25, Ift27,
Ift38, Ift43, Ift46, Ift52, Ift54, Ift56, Ift57, Ift70a1, Ift70a2, Ift70b, Ift74, Ift80, Ift81, Ift88, Iftap, Igbp1, Igdcc3, Igf1, Igf2, Igf2bp1, Igf2bp2, Igf2bp3, Igf2r, Igfals, Igfbp1,
Igfbp2, Igfbp4, Igfbp6, Igfbp7, Igfn1, Igha, Ighd1-1, Ighe, Ighg2b, Ighg3, Ighmbp2, Ighv1-63, Ighv1-81, Ighv1-82, Ighv2-6, Ighv2-9-1, Ighv4-1, Ighv5-2, Ighv8-5, Igkv15-103, Igkv3-7, Igkv4-91, Igkv6-17, Igll1, Iglon5,
Igsf10, Igsf11, Igsf23, Igsf3, Igsf5, Igsf8, Igsf9, Igsf9b, Igtp, Ihh, Ik, Ikbip, Ikbkb, Ikbke, Ikbkg, Ikzf2, Ikzf3, Ikzf4, Ikzf5, Il10, Il10ra, Il10rb, Il11ra1, Il12b, Il12rb1,
Il12rb2, Il13ra1, Il15, Il15ra, Il16, Il17c, Il17d, Il17ra, Il17rb, Il17rc, Il17rd, Il17re, Il18rap, Il19, Il1a, Il1b, Il1f9, Il1r1, Il1r2, Il1rap, Il1rl1, Il1rl2, Il1rn, Il2, Il20ra,
Il21r, Il22ra1, Il23a, Il27, Il2ra, Il2rb, Il2rg, Il3, Il31, Il34, Il3ra, Il4, Il4i1, Il4ra, Il6, Il6ra, Il6st, Il7, Il7r, Ildr1, Ildr2, Ilf2, Ilf3, Ilk, Ilkap,
Ilrun, Immp1l, Immp2l, Immt, Imp3, Imp4, Impa1, Impa2, Impact, Impdh1, Impdh2, Ina, Inafm1, Inafm2, Inava, Inca1, Incenp, Inf2, Ing1, Ing2, Ing3, Ing4, Ing5, Inha, Inhba,
Inhbe, Inhca, Inip, Inka1, Inka2, Inmt, Ino80, Ino80b, Ino80c, Ino80d, Ino80e, Inpp1, Inpp4a, Inpp4b, Inpp5a, Inpp5b, Inpp5d, Inpp5e, Inpp5f, Inpp5j, Inpp5k, Inppl1, Ins2, Insc, Insig1,
Insig2, Insl6, Insm1, Insr, Insyn1, Ints1, Ints10, Ints11, Ints12, Ints13, Ints14, Ints2, Ints3, Ints4, Ints5, Ints6, Ints6l, Ints7, Ints8, Ints9, Intu, Invs, Ip6k1, Ip6k2, Ipcef1,
Ipmk, Ipo11, Ipo13, Ipo4, Ipo5, Ipo7, Ipo8, Ipo9, Ipp, Ippk, Iqank1, Iqcb1, Iqcc, Iqce, Iqcf1, Iqcg, Iqch, Iqcj, Iqck, Iqcm, Iqgap1, Iqgap2, Iqgap3, Iqschfp, Iqsec1,
Irag1, Irag2, Irak1, Irak1bp1, Irak2, Irak3, Irak4, Ireb2, Irf1, Irf2, Irf2bp1, Irf2bp2, Irf2bpl, Irf3, Irf4, Irf5, Irf6, Irf7, Irf8, Irf9, Irgm1, Irgm2, Irgq, Irs1, Irs2,
Irs3, Irx1, Irx2, Irx3, Irx5, Irx6, Isca1, Isca2, Iscu, Isg15, Isg20, Isg20l2, Isl1, Isl2, Islr, Islr2, Ism1, Ism2, Isoc1, Isoc2a, Isoc2b, Ist1, Isx, Isy1, Isyna1,
Itch, Itfg1, Itfg2, Itga1, Itga10, Itga11, Itga2b, Itga3, Itga4, Itga5, Itga6, Itga8, Itga9, Itgad, Itgal, Itgam, Itgav, Itgax, Itgb1, Itgb1bp1, Itgb1bp2, Itgb2, Itgb3, Itgb3bp, Itgb4,
Itgb5, Itgb6, Itgb8, Itgbl1, Itih1, Itih2, Itih3, Itih4, Itih5, Itk, Itm2b, Itm2c, Itpa, Itpk1, Itpkb, Itpkc, Itpr1, Itpr2, Itpr3, Itprid2, Itprip, Itpripl1, Itpripl2, Itsn1, Itsn2,
Ivd, Ivns1abp, Iws1, Iyd, Izumo1, Izumo4, Jade1, Jade2, Jade3, Jag1, Jag2, Jagn1, Jak1, Jak2, Jak3, Jakmip1, Jam3, Jarid2, Jazf1, Jdp2, Jkamp, Jmjd1c, Jmjd4, Jmjd6, Jmjd7,
Jmjd8, Jmy, Josd1, Josd2, Jph1, Jph2, Jph3, Jpt1, Jpt2, Jrk, Jrkl, Jsrp1, Jtb, Jun, Junb, Jup, Kalrn, Kank1, Kank2, Kank3, Kansl1, Kansl1l, Kansl2, Kansl3, Kantr,
Kars1, Kash5, Kat14, Kat2a, Kat2b, Kat5, Kat6a, Kat6b, Kat7, Kat8, Katna1, Katnal1, Katnal2, Katnb1, Katnbl1, Katnip, Kazald1, Kazn, Kbtbd11, Kbtbd12, Kbtbd2, Kbtbd3, Kbtbd4, Kbtbd6, Kbtbd7,
Kbtbd8, Kcmf1, Kcna1, Kcna10, Kcna2, Kcna4, Kcna5, Kcna7, Kcnab1, Kcnab2, Kcnab3, Kcnb1, Kcnc1, Kcnc3, Kcnd1, Kcnd3, Kcne2, Kcne3, Kcne4, Kcng3, Kcng4, Kcnh1, Kcnh2, Kcnh3, Kcnh4,
Kcnh5, Kcnh6, Kcnh7, Kcnip2, Kcnip3, Kcnip4, Kcnj10, Kcnj11, Kcnj15, Kcnj2, Kcnj6, Kcnj8, Kcnk10, Kcnk12, Kcnk15, Kcnk2, Kcnk3, Kcnk5, Kcnk6, Kcnma1, Kcnmb2, Kcnmb3, Kcnmb4, Kcnn1, Kcnn2,
Kcnn3, Kcnn4, Kcnq2, Kcnq3, Kcns1, Kcns2, Kcnt1, Kcnt2, Kcnu1, Kcp, Kctd1, Kctd10, Kctd11, Kctd12, Kctd12b, Kctd13, Kctd15, Kctd17, Kctd18, Kctd2, Kctd20, Kctd21, Kctd3, Kctd5, Kctd6,
Kctd7, Kctd8, Kctd9, Kdelr1, Kdelr2, Kdelr3, Kdg4, Kdm1a, Kdm1b, Kdm2b, Kdm3a, Kdm3b, Kdm4a, Kdm4b, Kdm4c, Kdm4d, Kdm5a, Kdm5b, Kdm5c, Kdm5d, Kdm6a, Kdm6b, Kdm7a, Kdm8, Kdr,
Kdsr, Keap1, Khdc3, Khdc4, Khdrbs1, Khdrbs3, Khk, Khnyn, Khsrp, Kiaa0100, Kiaa0895, Kiaa1522, Kidins220, Kif11, Kif13a, Kif13b, Kif14, Kif15, Kif16b, Kif17, Kif18a, Kif18b, Kif1a, Kif1b, Kif1c,
Kif20a, Kif20b, Kif21a, Kif21b, Kif22, Kif23, Kif24, Kif26a, Kif26b, Kif2a, Kif2b, Kif2c, Kif3a, Kif3b, Kif3c, Kif4, Kif5b, Kif5c, Kif6, Kif7, Kif9, Kifap3, Kifbp, Kifc1, Kifc2,
Kifc3, Kifc5b, Kin, Kirrel1, Kirrel2, Kirrel3, Kiss1, Kiss1r, Kitl, Kiz, Klb, Klc1, Klc2, Klc3, Klc4, Klf10, Klf11, Klf13, Klf15, Klf16, Klf2, Klf3, Klf4, Klf5, Klf7,
Klf9, Klhdc1, Klhdc10, Klhdc2, Klhdc3, Klhdc4, Klhdc7a, Klhdc8a, Klhdc8b, Klhdc9, Klhl10, Klhl11, Klhl12, Klhl14, Klhl15, Klhl17, Klhl18, Klhl2, Klhl20, Klhl21, Klhl22, Klhl23, Klhl24, Klhl25, Klhl26,
Klhl28, Klhl31, Klhl33, Klhl35, Klhl36, Klhl38, Klhl42, Klhl6, Klhl7, Klhl8, Klhl9, Klk1b11, Klk1b4, Klk6, Klkb1, Klra2, Klra3, Klrb1c, Klrd1, Klrg2, Klrk1, Kmo, Kmt2a, Kmt2b, Kmt2d,
Kmt2e, Kmt5a, Kmt5b, Kmt5c, Kncn, Kndc1, Kng1, Kng2, Knl1, Knop1, Knstrn, Kntc1, Kpna1, Kpna2, Kpna3, Kpna4, Kpna6, Kpna7, Kpnb1, Kptn, Krabd3, Kras, Krcc1, Kremen1, Kremen2,
Kri1, Krit1, Krr1, Krt1, Krt12, Krt13, Krt14, Krt18, Krt19, Krt20, Krt222, Krt23, Krt26, Krt27, Krt31, Krt32, Krt33a, Krt5, Krt6a, Krt72, Krt75, Krt78, Krt8, Krt80, Krt86,
Krt88, Krt9, Krtap1-5, Krtap10-27, Krtap10-29, Krtap10-31, Krtap12-20, Krtap12-22, Krtap14, Krtap15-1, Krtap2-22, Krtap28-10, Krtap31-1, Krtap5-4, Krtcap2, Krtcap3, Ksr1, Kti12, Ktn1, Kxd1, Kyat1, Kyat3, Kynu, L2hgdh, L3hypdh,
L3mbtl2, L3mbtl3, Lacc1, Lactb, Lactb2, Lad1, Lag3, Lage3, Lair1, Lama1, Lama2, Lama3, Lama5, Lamb1, Lamb2, Lamb3, Lamc1, Lamc2, Lamc3, Lamp1, Lamp2, Lamp5, Lamtor1, Lamtor2, Lamtor3,
Lamtor4, Lamtor5, Lancl1, Lancl2, Lap3, Laptm4a, Laptm4b, Laptm5, Large1, Large2, Larp1, Larp1b, Larp4, Larp4b, Larp6, Larp7, Lars1, Lars2, Las1l, Lasp1, Lat2, Lats1, Lats2, Layn, Lbh,
Lbhd1, Lbp, Lbr, Lbx1, Lbx2, Lca5, Lca5l, Lcat, Lce1l, Lce6a, Lck, Lclat1, Lcmt1, Lcmt2, Lcn2, Lcor, Lcorl, Lcp1, Lcp2, Lct, Lctl, Ldaf1, Ldah, Ldb1, Ldb2,
Ldha, Ldhb, Ldhd, Ldlr, Ldlrad3, Ldlrad4, Ldlrap1, Leap2, Lef1, Lefty1, Lekr1, Lemd1, Lemd2, Lemd3, Leng1, Leng8, Leng9, Leo1, Lep, Lepr, Leprot, Leprotl1, Letm1, Letm2, Letmd1,
Lfng, Lgals1, Lgals12, Lgals2, Lgals3, Lgals3bp, Lgals4, Lgals7, Lgals8, Lgals9, Lgalsl, Lgi1, Lgi2, Lgi3, Lgi4, Lgmn, Lgr4, Lgr5, Lgr6, Lhfpl2, Lhfpl5, Lhfpl6, Lhfpl7, Lhpp, Lhx1,
Lhx2, Lhx3, Lhx4, Lhx5, Lhx6, Lias, Liat1, Lif, Lifr, Lig1, Lig3, Lig4, Lilra6, Lilrb4a, Lilrb4b, Lima1, Limch1, Limd1, Limd2, Lime1, Limk1, Limk2, Lims1, Lims2, Lin37,
Lin52, Lin54, Lin7b, Lin7c, Lin9, Lingo1, Lingo2, Lins1, Lipa, Lipc, Lipe, Lipg, Liph, Lipi, Lipn, Lipo3, Lipt1, Lipt2, Litaf, Litafd, Lix1, Lix1l, Llgl1, Llgl2, Llph,
Lman1, Lman2, Lman2l, Lmbr1, Lmbr1l, Lmbrd1, Lmbrd2, Lmcd1, Lmf1, Lmf2, Lmln, Lmna, Lmnb1, Lmnb2, Lmntd1, Lmo1, Lmo2, Lmo3, Lmo4, Lmo7, Lmod1, Lmod3, Lmtk2, Lmtk3, Lnpep,
Lnpk, Lnx1, Lnx2, Lonp1, Lonp2, Lonrf1, Lonrf2, Lonrf3, Lox, Loxhd1, Loxl1, Loxl3, Loxl4, Lpar1, Lpar2, Lpar3, Lpar4, Lpar5, Lpar6, Lpcat1, Lpcat2, Lpcat3, Lpcat4, Lpgat1, Lpin1,
Lpin2, Lpin3, Lpl, Lpp, Lpxn, Lratd1, Lratd2, Lrba, Lrch1, Lrch3, Lrch4, Lrcol1, Lrfn2, Lrfn4, Lrfn5, Lrg1, Lrguk, Lrif1, Lrig1, Lrig2, Lrig3, Lrit1, Lrit3, Lrmda, Lrp1,
Lrp10, Lrp11, Lrp12, Lrp1b, Lrp2, Lrp2bp, Lrp3, Lrp4, Lrp5, Lrp6, Lrp8, Lrpap1, Lrpprc, Lrr1, Lrrc1, Lrrc10b, Lrrc14, Lrrc14b, Lrrc15, Lrrc17, Lrrc18, Lrrc20, Lrrc24, Lrrc25, Lrrc27,
Lrrc28, Lrrc3, Lrrc31, Lrrc32, Lrrc34, Lrrc37a, Lrrc39, Lrrc3b, Lrrc4, Lrrc40, Lrrc41, Lrrc42, Lrrc45, Lrrc46, Lrrc47, Lrrc49, Lrrc4b, Lrrc4c, Lrrc51, Lrrc55, Lrrc56, Lrrc57, Lrrc58, Lrrc59, Lrrc61,
Lrrc63, Lrrc66, Lrrc71, Lrrc72, Lrrc73, Lrrc74b, Lrrc75a, Lrrc75b, Lrrc8a, Lrrc8b, Lrrc8c, Lrrc8d, Lrrc8e, Lrrc9, Lrrcc1, Lrrd1, Lrrfip1, Lrrfip2, Lrriq1, Lrriq3, Lrriq4, Lrrk1, Lrrk2, Lrrn3, Lrrn4cl,
Lrrtm1, Lrrtm2, Lrrtm3, Lrsam1, Lrtm1, Lrtm2, Lrwd1, Lsamp, Lsg1, Lsm1, Lsm10, Lsm11, Lsm12, Lsm14a, Lsm14b, Lsm2, Lsm3, Lsm4, Lsm5, Lsm6, Lsm7, Lsm8, Lsmem1, Lsp1, Lsr,
Lss, Lst1, Lta4h, Ltb, Ltbp1, Ltbp2, Ltbp4, Ltbr, Ltc4s, Ltf, Ltn1, LTO1, Ltv1, Luc7l, Luc7l2, Luc7l3, Lum, Lurap1, Lurap1l, Luzp1, Lvrn, Lxn, Ly6c1, Ly6e, Ly6g,
Ly6g2, Ly6g5b, Ly6g6c, Ly6g6d, Ly6h, Ly75, Ly86, Ly9, Ly96, Lyar, Lyl1, Lyn, Lynx1, Lypd1, Lypd4, Lypla1, Lypla2, Lyplal1, Lyrm1, Lyrm2, Lyrm4, Lyrm7, Lyrm9, Lyset, Lysmd1,
Lysmd2, Lysmd3, Lysmd4, Lyst, Lyz2, Lyzl6, Lzic, Lztfl1, Lztr1, Lzts1, Lzts2, Lzts3, M1ap, M6pr, Mab21l1, Mab21l3, Mab21l4, Macf1, Macir, Maco1, Macrod1, Macrod2, Macroh2a1, Mad1l1, Mad2l1,
Mad2l1bp, Mad2l2, Madcam1, Madd, Maea, Maf, Maf1, Mafa, Mafb, Maff, Mafg, Mafk, Mageb3, Maged1, Maged2, Magee1, Mageh1, Magi1, Magi2, Magi3, Magoh, Magohb, Magt1, Maip1, Majin,
Mak, Mak16, Mal, Mal2, Malsu1, Malt1, Mamdc4, Maml1, Maml2, Maml3, Mamld1, Mamstr, Man1a, Man1a2, Man1b1, Man1c1, Man2a1, Man2a2, Man2b1, Man2b2, Man2c1, Manba, Manbal, Manea, Maneal,
Manf, Mansc1, Mansc4, Maoa, Maob, Map10, Map1a, Map1b, Map1lc3a, Map1lc3b, Map1s, Map2, Map2k1, Map2k2, Map2k3, Map2k4, Map2k5, Map2k6, Map2k7, Map3k1, Map3k10, Map3k11, Map3k12, Map3k14, Map3k15,
Map3k2, Map3k20, Map3k21, Map3k3, Map3k4, Map3k5, Map3k6, Map3k7, Map3k7cl, Map3k8, Map3k9, Map4, Map4k1, Map4k2, Map4k3, Map4k4, Map4k5, Map6, Map6d1, Map7, Map7d1, Map9, Mapda, Mapk1, Mapk10,
Mapk11, Mapk14, Mapk15, Mapk1ip1, Mapk1ip1l, Mapk3, Mapk4, Mapk6, Mapk7, Mapk8, Mapk8ip1, Mapk8ip2, Mapk8ip3, Mapk9, Mapkap1, Mapkapk2, Mapkapk3, Mapkapk5, Mapkbp1, Mapre1, Mapre2, Mapre3, Mapt, Marchf1, Marchf10,
Marchf11, Marchf2, Marchf3, Marchf4, Marchf5, Marchf6, Marchf7, Marchf8, Marchf9, Marcks, Marcksl1, Marf1, Mark2, Mark3, Mark4, Mars1, Mars2, Marveld1, Marveld2, Marveld3, Mas1, Maskbp3, Masp1, Masp2, Mast1,
Mast2, Mast3, Mast4, Mastl, Mat1a, Mat2a, Mat2b, Matcap1, Matk, Matn2, Matn3, Matr3, Mau2, Mavs, Max, Mb21d2, Mbd2, Mbd3, Mbd4, Mbd5, Mbd6, Mbip, Mbl1, Mbl2, Mblac1,
Mblac2, Mbnl1, Mbnl2, Mbnl3, Mboat1, Mboat2, Mboat7, Mbp, Mbtd1, Mbtps1, Mbtps2, Mc1r, Mc5r, Mcam, Mcat, Mcc, Mccc1, Mccc2, Mcee, Mcemp1, Mcf2l, Mcfd2, Mchr1, Mcidas, Mcl1,
Mcm10, Mcm2, Mcm3, Mcm3ap, Mcm4, Mcm6, Mcm7, Mcm8, Mcm9, Mcmbp, Mcmdc2, Mcoln1, Mcoln2, Mcph1, Mcrip1, Mcrip2, Mcrs1, Mctp1, Mctp2, Mcts1, Mcts2, Mcu, Mcub, Mcur1, Mdc1,
Mdfi, Mdfic, Mdfic2, Mdga1, Mdh1, Mdh1b, Mdh2, Mdm2, Mdm4, Mdn1, Mdp1, Me1, Me2, Me3, Mea1, Meaf6, Meak7, Mecom, Mecp2, Mecr, Med1, Med10, Med11, Med12, Med12l,
Med13, Med13l, Med14, Med15, Med16, Med17, Med18, Med19, Med20, Med21, Med22, Med24, Med25, Med26, Med27, Med28, Med29, Med30, Med31, Med4, Med6, Med7, Med8, Med9, Medag,
Mef2a, Mef2b, Mef2c, Mef2d, Megf10, Megf11, Megf6, Megf8, Megf9, Mei1, Mei4, Meig1, Meiob, Meiosin, Meis1, Meis2, Meis3, Melk, Meltf, Memo1, Men1, Meox1, Mepce, Mertk, Mesd,
Metap1, Metap1d, Metap2, Metrn, Metrnl, Mettl1, Mettl13, Mettl14, Mettl15, Mettl16, Mettl17, Mettl18, Mettl2, Mettl21a, Mettl22, Mettl23, Mettl24, Mettl25, Mettl25b, Mettl26, Mettl27, Mettl28, Mettl3, Mettl4, Mettl5,
Mettl6, Mettl8, Mettl9, Mex3a, Mex3b, Mex3c, Mex3d, Mfap1a, Mfap1b, Mfap3, Mfap3l, Mfap5, Mff, Mfge8, Mfhas1, Mfn1, Mfn2, Mfng, Mfsd1, Mfsd11, Mfsd12, Mfsd2a, Mfsd2b, Mfsd6l, Mfsd8,
Mga, Mgarp, Mgat1, Mgat2, Mgat3, Mgat4a, Mgat4b, Mgat4e, Mgat5, Mgat5b, Mgl2, Mgll, Mgme1, Mgmt, Mgp, Mgrn1, Mgst1, Mgst2, Mgst3, Mia, Mia2, Mia3, Mib1, Mib2, Mical1,
Mical2, Micall1, Micall2, Micos10, Micos13, Micu1, Micu2, Micu3, Mid1, Mid1ip1, Mid2, Mideas, Midn, Mief1, Mief2, Mien1, Mier1, Mier2, Mier3, Mif, Mif4gd, Miga1, Miga2, Miip, Mill2,
Milr1, Mims1, Mims2, Mindy1, Mindy2, Mindy3, Mindy4, Mink1, Minpp1, Mios, Mip, Mipep, Mipol1, Mis12, Mis18a, Mis18bp1, Misfa, Misp3, Mitd1, Mitf, Mix23, Mki67, Mkks, Mkln1, Mknk1,
Mknk2, Mkrn1, Mkrn2, Mkrn2os, Mkrn3, Mks1, Mkx, Mlec, Mlf1, Mlf2, Mlh1, Mlh3, Mlip, Mlkl, Mllt1, Mllt10, Mllt11, Mllt3, Mllt6, Mlph, Mlst8, Mlx, Mlxip, Mlxipl, Mlycd,
Mmaa, Mmab, Mmachc, Mmadhc, Mmd, Mmd2, Mme, Mmel1, Mmgt1, Mmgt2, Mmp11, Mmp12, Mmp13, Mmp14, Mmp15, Mmp16, Mmp17, Mmp19, Mmp1b, Mmp2, Mmp23, Mmp24, Mmp27, Mmp28, Mmp8,
Mmp9, Mms19, Mms22l, Mmut, Mn1, Mnat1, Mnd1, Mndal, Mnmip1, Mns1, Mnt, Moap1, Mob1a, Mob1b, Mob2, Mob3a, Mob3b, Mob3c, Mob4, Mocos, Mocs1, Mocs2, Mocs3, Mog, Mogat1,
Mogs, Mok, Mon1a, Mon1b, Mon2, Morc1, Morc2a, Morc2b, Morc3, Morc4, Morf4l1, Morf4l2, Morn1, Morn2, Morn3, Morn4, Morn5, Mosmo, Mospd1, Mospd2, Mospd3, Mov10, Moxd1, Mpc1, Mpc2,
Mpdu1, Mpdz, Mpeg1, Mpg, Mphosph10, Mphosph6, Mphosph8, Mphosph9, Mpi, Mpig6b, Mpl, Mplkip, Mpnd, Mpo, Mpp1, Mpp2, Mpp4, Mpp7, Mppe1, Mpped1, Mpped2, Mprip, Mpst, Mpv17, Mpv17l,
Mpv17l2, Mpz, Mpzl1, Mpzl2, Mpzl3, Mr1, Mrap, Mrap2, Mras, Mrc1, Mrc2, Mre11a, Mreg, Mrfap1, Mrgbp, Mrgprf, Mri1, Mrm1, Mrm2, Mrm3, Mrnip, Mro, Mroh1, Mroh2a, Mroh4,
Mroh5, Mroh7, Mroh8, Mroh9, Mrpl1, Mrpl10, Mrpl11, Mrpl12, Mrpl13, Mrpl14, Mrpl15, Mrpl16, Mrpl17, Mrpl18, Mrpl19, Mrpl2, Mrpl20, Mrpl21, Mrpl22, Mrpl23, Mrpl24, Mrpl27, Mrpl28, Mrpl3, Mrpl30,
Mrpl32, Mrpl33, Mrpl34, Mrpl35, Mrpl36, Mrpl37, Mrpl38, Mrpl39, Mrpl40, Mrpl41, Mrpl42, Mrpl43, Mrpl44, Mrpl45, Mrpl46, Mrpl47, Mrpl48, Mrpl49, Mrpl50, Mrpl51, Mrpl52, Mrpl53, Mrpl54, Mrpl55, Mrpl57,
Mrpl58, Mrpl9, Mrps10, Mrps11, Mrps12, Mrps14, Mrps15, Mrps16, Mrps17, Mrps18a, Mrps18b, Mrps18c, Mrps2, Mrps21, Mrps22, Mrps23, Mrps24, Mrps25, Mrps26, Mrps27, Mrps28, Mrps30, Mrps31, Mrps33, Mrps34,
Mrps35, Mrps5, Mrps6, Mrps7, Mrps9, Mrrf, Mrs2, Mrtfa, Mrtfb, Mrto4, Ms4a1, Ms4a12, Ms4a13, Ms4a19, Ms4a20, Ms4a4a, Ms4a4b, Ms4a4c, Ms4a4d, Ms4a6b, Ms4a6c, Ms4a6d, Ms4a7, Msantd1, Msantd2,
Msantd3, Msh2, Msh3, Msh4, Msh5, Msh6, Msi1, Msi2, Msl1, Msl2, Msl3, Msl3l2, Msln, Mslnl, Msmo1, Msn, Msr1, Msrb1, Msrb2, Msrb3, Mst1, Mst1r, Msto1, Msx1, Msx3,
Mt-Cyb, Mt1, Mt2, Mt3, Mt4, Mta1, Mta2, Mta3, Mtap, Mtarc1, Mtarc2, Mtbp, Mtch1, Mtch2, Mtcl1, Mtcl2, Mtcl3, Mtco2, Mtcp1, Mtdh, Mterf1a, Mterf1b, Mterf2, Mterf3, Mterf4,
Mtf1, Mtf2, Mtfmt, Mtfp1, Mtfr1, Mtfr1l, Mtfr2, Mtg1, Mtg2, Mthfd1, Mthfd1l, Mthfd2, Mthfd2l, Mthfr, Mthfs, Mthfsd, Mthfsl, Mtif2, Mtif3, Mtln, Mtm1, Mtmr1, Mtmr10, Mtmr11, Mtmr12,
Mtmr14, Mtmr2, Mtmr3, Mtmr4, Mtmr6, Mtmr7, Mtmr9, Mtnap1, Mtnd1, Mtnd2, Mtnd3, Mtnd4, Mtnd4l, Mtnd5, Mtnd6, Mtnr1a, Mto1, Mtor, Mtpap, Mtpn, Mtr, Mtres1, Mtrex, Mtrf1, Mtrf1l,
Mtrr, Mtss1, Mtss2, Mttp, Mturn, Mtus1, Mtus2, Mtx1, Mtx2, Mtx3, Muc1, Muc17, Muc20, Muc4, Muc5b, Mug1, Mul1, Mup20, Mup21, Mup3, Mus81, Mustn1, Mutyh, Mvb12a, Mvb12b,
Mvd, Mvk, Mx1, Mx2, Mxd1, Mxd3, Mxd4, Mxi1, Mxra7, Mxra8, Myadm, Myadml2, Mybbp1a, Mybl2, Mybpc1, Mybpc2, Mybpc3, Myc, Mycbp, Mycbp2, Mycbpap, Mycl, Mycn, Myct1, Myd88,
Mydgf, Myef2, Myf5, Myg1, Myh10, Myh11, Myh13, Myh14, Myh7, Myh7b, Myh9, Myl10, Myl12a, Myl12b, Myl2, Myl4, Myl6, Myl6b, Myl7, Myl9, Mylip, Mylk, Mylk3, Mylpf, Mymk,
Mynn, Myo10, Myo15b, Myo16, Myo18a, Myo18b, Myo19, Myo1a, Myo1b, Myo1c, Myo1d, Myo1e, Myo1f, Myo1g, Myo1h, Myo3a, Myo3b, Myo5a, Myo5b, Myo5c, Myo6, Myo7a, Myo9a, Myo9b, Myocd,
Myocos, Myod1, Myof, Myog, Myom2, Myom3, Myorg, Myoz1, Mypn, Mypop, Myrf, Myrip, Mysm1, Myt1l, Myzap, Mzf1, Mzt1, Mzt2, N4bp1, N4bp2, N4bp2l1, N4bp2l2, N4bp3, Naa10, Naa12,
Naa15, Naa16, Naa20, Naa25, Naa30, Naa35, Naa38, Naa40, Naa50, Naa60, Naa80, Naaa, Naalad2, Naaladl2, Nab1, Nab2, Nabp1, Nabp2, Naca, Nacad, Nacc1, Nacc2, Nadk, Nadk2, Nadsyn1,
Nae1, Naf1, Naga, Nagk, Naglu, Nagpa, Nags, Naif1, Naip2, Naip5, Naip6, Nampt, Nanos1, Nanp, Nans, Nap1l1, Nap1l2, Nap1l3, Nap1l4, Napa, Napb, Napepld, Napg, Naprt, Napsa,
Narf, Nars1, Nars2, Nasp, Nat10, Nat14, Nat2, Nat3, Nat8, Nat8f1, Nat8f2, Nat8f3, Nat8f4, Nat8f5, Nat9, Natd1, Nav1, Nav2, Nav3, Naxd, Naxe, Nbas, Nbdy, Nbea, Nbeal1,
Nbeal2, Nbl1, Nbn, Nbr1, Ncald, Ncam1, Ncam2, Ncapd2, Ncapg, Ncapg2, Ncaph, Ncaph2, Ncbp1, Ncbp2, Ncbp2as2, Ncbp3, Nccrp1, Ncdn, Nceh1, Ncf1, Ncf2, Ncf4, Nck1, Nck2, Nckap1,
Nckap1l, Nckap5, Nckap5l, Nckipsd, Ncln, Ncmap, Ncoa1, Ncoa2, Ncoa4, Ncoa5, Ncoa6, Ncoa7, Ncor2, Ncs1, Ncstn, Ndc1, Ndc80, Nde1, Ndel1, Ndfip1, Ndfip2, Ndor1, Ndrg1, Ndrg2, Ndrg3,
Ndrg4, Ndst2, Ndst3, Ndufa1, Ndufa10, Ndufa11, Ndufa12, Ndufa13, Ndufa2, Ndufa3, Ndufa5, Ndufa6, Ndufa7, Ndufa8, Ndufa9, Ndufab1, Ndufaf1, Ndufaf2, Ndufaf3, Ndufaf4, Ndufaf5, Ndufaf6, Ndufaf7, Ndufaf8, Ndufb10,
Ndufb11, Ndufb2, Ndufb3, Ndufb4, Ndufb5, Ndufb6, Ndufb7, Ndufb8, Ndufb9, Ndufc1, Ndufc2, Ndufs1, Ndufs2, Ndufs3, Ndufs4, Ndufs5, Ndufs6, Ndufs7, Ndufs8, Ndufv1, Ndufv2, Ndufv3, Neb, Necab1, Necab2,
Necab3, Necap1, Necap2, Nectin1, Nectin2, Nectin3, Nectin4, Nedd1, Nedd4, Nedd4l, Nedd8, Nedd9, Nefl, Nefm, Negr1, Neil1, Neil2, Neil3, Nek1, Nek11, Nek2, Nek3, Nek4, Nek5, Nek6,
Nek7, Nek8, Nek9, Nelfa, Nelfb, Nelfcd, Nelfe, Nell1, Nell2, Nemf, Nemp1, Nemp2, Nenf, Nes, Net1, Neu1, Neu2, Neu3, Neurl1a, Neurl2, Neurl3, Neurl4, Neurod4, Nexn, Nf1,
Nf2, Nfam1, Nfat5, Nfatc2, Nfatc2ip, Nfatc3, Nfatc4, Nfe2l1, Nfe2l2, Nfe2l3, Nfia, Nfib, Nfic, Nfil3, Nfix, Nfkb1, Nfkb2, Nfkbia, Nfkbib, Nfkbid, Nfkbie, Nfkbil1, Nfkbiz, Nfrkb, Nfs1,
Nfu1, Nfx1, Nfxl1, Nfya, Nfyb, Nfyc, Ngb, Ngdn, Ngef, Ngf, Ngly1, Ngrn, Nhej1, Nherf1, Nherf2, Nhlrc1, Nhlrc2, Nhlrc3, Nhp2, Nhs, Nhsl1, Niban1, Niban2, Niban3, Nicn1,
Nicol1, Nid2, Nif3l1, Nifk, Nim1k, Ninj1, Ninj2, Ninl, Nip7, Nipa1, Nipa2, Nipal1, Nipal2, Nipal3, Nipbl, Nipsnap1, Nipsnap2, Nipsnap3a, Nipsnap3b, Nisch, Nit1, Nit2, Nkain1, Nkap, Nkapd1,
Nkapl, Nkd1, Nkiras1, Nkiras2, Nkrf, Nktr, Nkx1-2, Nkx2-1, Nkx2-9, Nkx3-1, Nkx3-2, Nkx6-1, Nle1, Nlgn1, Nlgn2, Nlk, Nln, Nlrc4, Nlrc5, Nlrp12, Nlrp1a, Nlrp1b, Nlrp3, Nlrp5, Nlrx1,
Nmb, Nmbr, Nmd3, Nme1, Nme2, Nme3, Nme4, Nme5, Nme6, Nme7, Nme8, Nmi, Nmnat1, Nmnat2, Nmnat3, Nmral1, Nmrk1, Nmt1, Nmt2, Nmu, Nmur2, Nnat, Nnmt, Nnt, Noa1,
Noazfp, Nob1, Nobox, Noc2l, Noc3l, Noc4l, Noct, Nod1, Nod2, Nog, Nol10, Nol11, Nol12, Nol3, Nol4, Nol4l, Nol6, Nol7, Nol8, Nol9, Nolc1, Nom1, Nomo1, Nono, Nop10,
Nop14, Nop16, Nop2, Nop53, Nop56, Nop58, Nop9, Nopchap1, Nos1, Nos1ap, Nos2, Nosip, Nostrin, Notch1, Notch3, Notch4, Noto, Notum, Nova1, Nova2, Nox4, Noxo1, Npas1, Npas2, Npat,
Npb, Npc1, Npc2, Npcd, Npdc1, Npepl1, Npepps, Npff, Npffr1, Npffr2, Nphp1, Nphp3, Nphp4, Nphs1, Nphs2, Npl, Nploc4, Npm1, Npm3, Npnt, Nppb, Nppc, Npr1, Npr2, Npr3,
Nprl2, Nprl3, Npsr1, Nptn, Nptx1, Nptx2, Nptxr, Npy1r, Npy4r, Nqo1, Nqo2, Nr0b2, Nr1d1, Nr1d2, Nr1h2, Nr1h3, Nr1h4, Nr1i2, Nr1i3, Nr2c1, Nr2c2, Nr2c2ap, Nr2f1, Nr2f2, Nr2f6,
Nr3c2, Nr4a1, Nr4a2, Nr4a3, Nr5a1, Nr5a2, Nr6a1, Nradd, Nrap, Nrarp, Nras, Nrbf2, Nrbp1, Nrdc, Nrde2, Nrep, Nrf1, Nrg1, Nrg4, Nrgn, Nrip1, Nrip3, Nrm, Nrn1, Nrn1l,
Nrp1, Nrp2, Nrros, Nrsn1, Nrtn, Nrxn1, Nrxn2, Nrxn3, Nsa2, Nsd2, Nsd3, Nsdhl, Nsf, Nsfl1c, Nsg1, Nsg2, Nsl1, Nsmaf, Nsmce1, Nsmce2, Nsmce3, Nsmce4a, Nsmf, Nsrp1, Nsun2,
Nsun3, Nsun4, Nsun5, Nsun6, Nsun7, Nt5c, Nt5c1a, Nt5c2, Nt5c3, Nt5c3b, Nt5dc1, Nt5dc3, Nt5e, Nt5el, Nt5m, Ntan1, Ntaq1, Ntf5, Nthl1, Ntmt1, Ntn1, Ntn3, Ntn4, Ntng1, Ntng2,
Ntpcr, Ntrk1, Ntrk2, Nts, Ntsr2, Nuak1, Nuak2, Nub1, Nubp1, Nubp2, Nubpl, Nucb1, Nucb2, Nucks1, Nucleolin, Nudc, Nudcd1, Nudcd2, Nudcd3, Nudt1, Nudt12, Nudt13, Nudt14, Nudt16, Nudt16l1,
Nudt17, Nudt18, Nudt19, Nudt2, Nudt21, Nudt22, Nudt3, Nudt4, Nudt5, Nudt6, Nudt7, Nudt8, Nudt9, Nuf2, Nufip1, Nufip2, Nuggc, Numa1, Numb, Numbl, Nup107, Nup133, Nup153, Nup155, Nup188,
Nup205, Nup210, Nup210l, Nup214, Nup35, Nup37, Nup42, Nup43, Nup50, Nup54, Nup58, Nup62cl, Nup85, Nup88, Nup93, Nupr1, Nupr2, Nus1, Nusap1, Nutf2, Nutm1, Nvl, Nwd1, Nxf1, Nxf3,
Nxn, Nxnl1, Nxpe3, Nxpe5, Nxph1, Nxph2, Nxph3, Nxph4, Nxt1, Nxt2, Nyap1, Nynrin, Oacyl, Oaf, Oard1, Oas1a, Oas1b, Oas1c, Oas1f, Oas2, Oas3, Oasl1, Oasl2, Oat, Oaz1,
Oaz2, Oaz3, Obi1, Obp2b, Obscn, Obsl1, Oc90, Ocel1, Ociad1, Ocln, Ocrl, Odad1, Odad2, Odad3, Odad4, Odc1, Odf1, Odf2, Odf2l, Odf4, Odr4, Ofd1, Oga, Ogdh, Ogdhl,
Ogfod1, Ogfod2, Ogfod3, Ogfr, Ogfrl1, Ogg1, Ogn, Ogt, Oip5, Oit3, Ola1, Olfm1, Olfm2, Olfm3, Olfm4, Olfml1, Olfml2b, Olfml3, Olig1, Olig2, Olr1, Oma1, Omd, Omp, Onecut1,
Onecut2, Onecut3, Oosp2, Opa1, Opa3, Opalin, Ophn1, Oplah, Opn1sw, Opn3, Opn5, Oprk1, Oprl1, Oprm1, Optc, Optn, Or10aa1, Or10ad1, Or10d4c, Or10j7, Or10p22, Or13e8, Or13p4, Or1ab2, Or1i2,
Or2at4, Or2b11, Or2c1, Or2w3b, Or3a1b, Or3a4, Or4b1b, Or4c10, Or4f54, Or4k37, Or51r1, Or51v8, Or52b1, Or52b3, Or52h2, Or52n4, Or5af2, Or5b108, Or5d35, Or5d37, Or5v1, Or6b3, Or6b9, Or6d12, Or8d6,
Or8h10, Or8k32, Or9m1b, Orai1, Orai2, Orai3, Orc1, Orc2, Orc3, Orc4, Orc5, Orc6, Orm1, Orm2, Ormdl1, Ormdl2, Ormdl3, Os9, Osbp, Osbp2, Osbpl10, Osbpl11, Osbpl1a, Osbpl2, Osbpl3,
Osbpl5, Osbpl6, Osbpl7, Osbpl8, Osbpl9, Oscp1, Oser1, Osgep, Osgepl1, Osgin1, Osgin2, Osm, Osmr, Osr2, Ost4, Ostc, Ostf1, Ostm1, Otof, Otop1, Otop2, Otop3, Otor, Otos, Otub1,
Otub2, Otud1, Otud3, Otud4, Otud5, Otud6b, Otud7a, Otud7b, Otulin, Otulinl, Otx1, Ovca2, Ovgp1, Ovol2, Oxa1l, Oxct1, Oxld1, Oxnad1, Oxr1, Oxsm, Oxsr1, P2rx1, P2rx3, P2rx4, P2rx5,
P2rx6, P2rx7, P2ry1, P2ry10b, P2ry12, P2ry13, P2ry14, P2ry2, P2ry6, P3h1, P3h2, P3h3, P3h4, P4ha1, P4ha2, P4hb, P4htm, Pa2g4, Pabir1, Pabir2, Pabpc1, Pabpc1l, Pabpc4, Pabpc5, Pabpn1,
Pacc1, Pacrg, Pacrgl, Pacs1, Pacs2, Pacsin2, Pacsin3, Padi1, Padi2, Paf1, Pafah1b1, Pafah1b2, Pafah1b3, Pafah2, Pag1, Pagr1a, Pagr1b, Pah, Paics, Paip1, Paip2, Paip2b, Pak1, Pak1ip1, Pak2,
Pak3, Pak4, Pak6, Pakap, Palb2, Pald1, Palld, Palm, Palm3, Palmd, Pals1, Pals2, Pam, Pam16, Pamr1, Pan2, Pan3, Pank1, Pank2, Pank3, Pank4, Panx1, Panx2, Panx3, Paox,
Papola, Papolb, Papolg, Pappa, Pappa2, Papss1, Papss2, Paqr3, Paqr4, Paqr5, Paqr6, Paqr7, Paqr8, Paqr9, Pard3, Pard3b, Pard6a, Pard6b, Pard6g, Parg, Park7, Parl, Parm1, Parn, Parp10,
Parp11, Parp12, Parp14, Parp16, Parp2, Parp3, Parp4, Parp6, Parp8, Parp9, Parpbp, Pars2, Parva, Parvb, Parvg, Pask, Pate1, Pate2, Patj, Patl1, Patz1, Pawr, Pax3, Pax4, Pax5,
Pax6, Pax8, Pax9, Paxbp1, Paxip1, Paxx, Pbdc1, Pbk, Pbld1, Pbld2, Pbrm1, Pbx1, Pbx2, Pbx3, Pbx4, Pbxip1, Pcbd1, Pcbd2, Pcbp1, Pcbp2, Pcbp3, Pcbp4, Pcca, Pccb, Pcdh1

Transcription factor: Creb1 (cAMP responsive element binding protein 1)
